interleukin-12-mediated signaling pathway
Homo sapiens, Gene Ontology annotations

The series of molecular signals initiated by interleukin-12 binding to its receptor on the surface of a target cell, and ending with the regulation of a downstream cellular process, e.g. transcription.

Identifier: GO:0035722
Synonyms: IL-12-mediated signaling pathway; interleukin-12-mediated signalling pathway
Parent terms: is a cytokine-mediated signaling pathway; part of cellular response to interleukin-12
Aspect: biological process
Evidence codes: IBA biological aspect of ancestor; IDA direct assay; IEA electronic annotation; TAS traceable author statement

Genes annotated directly (9):
- STAT4 (signal transducer and activator of transcription 4): involved in, IDA PMID:7638186
- IL12A (interleukin 12A): involved in, IDA PMID:10899108; IDA PMID:7584494; IBA
- IL12RB1 (interleukin 12 receptor subunit beta 1): involved in, IDA PMID:8943050
- IL12B (interleukin 12B): involved in, IDA PMID:7584494; IBA
- TYK2 (tyrosine kinase 2): involved in, IDA PMID:7528775
- JAK2 (Janus kinase 2): involved in, IDA PMID:7528775
- P4HB (prolyl 4-hydroxylase subunit beta): involved in, TAS
- PLCB1 (phospholipase C beta 1): involved in, IDA PMID:11743656
- IL12RB2 (interleukin 12 receptor subunit beta 2): involved in, IDA PMID:8943050

Complexes and other annotated entities (1):
- Interleukin-12-receptor ligand complex: involved in, IEA
